# Interstitial Cystitis

Organism: Homo sapiens
Source: Harmonizome dataset DisGeNET Gene-Disease Associations
Set type: disease
Association: gene-disease associations curated from genetic association studies
Measurement: genetic association by data aggregation from genome-wide association and other genetic association studies

Genes (116):
- ADCYAP1 (adenylate cyclase activating polypeptide 1)
- ADCYAP1R1 (ADCYAP receptor type I)
- ADRA1D (adrenoceptor alpha 1D)
- ADRB2 (adrenoceptor beta 2)
- ADRB3 (adrenoceptor beta 3)
- AKT1 (AKT serine/threonine kinase 1)
- AOAH (acyloxyacyl hydrolase)
- ASIC1 (acid sensing ion channel subunit 1)
- BCL2 (BCL2 apoptosis regulator)
- BTBD8 (BTB domain containing 8)
- CAMP (cathelicidin antimicrobial peptide)
- CCHCR1 (coiled-coil alpha-helical rod protein 1)
- CCL22 (C-C motif chemokine ligand 22)
- CCND1 (cyclin D1)
- CD274 (CD274 molecule)
- CDKN1A (cyclin dependent kinase inhibitor 1A)
- CDKN3 (cyclin dependent kinase inhibitor 3)
- CLDN2 (claudin 2)
- CRH (corticotropin releasing hormone)
- CSF2 (colony stimulating factor 2)
- CTNNB1 (catenin beta 1)
- CXCL1 (C-X-C motif chemokine ligand 1)
- CXCL10 (C-X-C motif chemokine ligand 10)
- CXCL11 (C-X-C motif chemokine ligand 11)
- CXCL8 (C-X-C motif chemokine ligand 8)
- CXCL9 (C-X-C motif chemokine ligand 9)
- CXCR3 (C-X-C motif chemokine receptor 3)
- CXCR5 (C-X-C motif chemokine receptor 5)
- DCN (decorin)
- DLL4 (delta like canonical Notch ligand 4)
- DPP4 (dipeptidyl peptidase 4)
- DUSP2 (dual specificity phosphatase 2)
- EGF (epidermal growth factor)
- ELAVL2 (ELAV like RNA binding protein 2)
- ELAVL3 (ELAV like RNA binding protein 3)
- ESR2 (estrogen receptor 2)
- FFAR4 (free fatty acid receptor 4)
- FGF10 (fibroblast growth factor 10)
- FZD8 (frizzled class receptor 8)
- GSK3B (glycogen synthase kinase 3 beta)
- HBEGF (heparin binding EGF like growth factor)
- IFNG (interferon gamma)
- IKZF1 (IKAROS family zinc finger 1)
- IL1B (interleukin 1 beta)
- IL32 (interleukin 32)
- IL33 (interleukin 33)
- IL4 (interleukin 4)
- IL4R (interleukin 4 receptor)
- IL6 (interleukin 6)
- INPP5D (inositol polyphosphate-5-phosphatase D)
- KCNQ1 (potassium voltage-gated channel subfamily Q member 1)
- KLF6 (KLF transcription factor 6)
- KRT20 (keratin 20)
- LPAR4 (lysophosphatidic acid receptor 4)
- MAP1LC3A (microtubule associated protein 1 light chain 3 alpha)
- MAPK8 (mitogen-activated protein kinase 8)
- MDFIC (MyoD family inhibitor domain containing)
- MFN2 (mitofusin 2)
- MGLL (monoglyceride lipase)
- MIF (macrophage migration inhibitory factor)
- MKNK1 (MAPK interacting serine/threonine kinase 1)
- MS4A1 (membrane spanning 4-domains A1)
- MSC (musculin)
- MT-CO2 (mitochondrially encoded cytochrome c oxidase II)
- MZB1 (marginal zone B and B1 cell specific protein)
- NAP1L1 (nucleosome assembly protein 1 like 1)
- NGF (nerve growth factor)
- NOS2 (nitric oxide synthase 2)
- NPPB (natriuretic peptide B)
- NRP1 (neuropilin 1)
- NRP2 (neuropilin 2)
- OPTN (optineurin)
- P3H4 (prolyl 3-hydroxylase family member 4 (inactive))
- PECAM1 (platelet and endothelial cell adhesion molecule 1)
- PIK3CA (phosphatidylinositol-4,5-bisphosphate 3-kinase catalytic subunit alpha)
- PIK3CB (phosphatidylinositol-4,5-bisphosphate 3-kinase catalytic subunit beta)
- PIK3CD (phosphatidylinositol-4,5-bisphosphate 3-kinase catalytic subunit delta)
- PIK3CG (phosphatidylinositol-4,5-bisphosphate 3-kinase catalytic subunit gamma)
- PLA2G1B (phospholipase A2 group IB)
- PLA2G2A (phospholipase A2 group IIA)
- PLA2G6 (phospholipase A2 group VI)
- PLB1 (phospholipase B1)
- POLR2E (RNA polymerase II, I and III subunit E)
- POMC (proopiomelanocortin)
- PPARG (peroxisome proliferator activated receptor gamma)
- PRRT2 (proline rich transmembrane protein 2)
- PSMG1 (proteasome assembly chaperone 1)
- PTGS2 (prostaglandin-endoperoxide synthase 2)
- SCN9A (sodium voltage-gated channel alpha subunit 9)
- SELENBP1 (selenium binding protein 1)
- SERPINB2 (serpin family B member 2)
- SHBG (sex hormone binding globulin)
- SLC12A9 (solute carrier family 12 member 9)
- SMARCC2 (SWI/SNF related BAF chromatin remodeling complex subunit C2)
- SMOX (spermine oxidase)
- SNAI2 (snail family transcriptional repressor 2)
- TAC1 (tachykinin precursor 1)
- TBPL1 (TATA-box binding protein like 1)
- TLR7 (toll like receptor 7)
- TNF (tumor necrosis factor)
- TNFAIP6 (TNF alpha induced protein 6)
- TNFSF14 (TNF superfamily member 14)
- TP53 (tumor protein p53)
- TPSD1 (tryptase delta 1)
- TRPM2 (transient receptor potential cation channel subfamily M member 2)
- TRPV2 (transient receptor potential cation channel subfamily V member 2)
- TYRP1 (tyrosinase related protein 1)
- UBE3B (ubiquitin protein ligase E3B)
- UMOD (uromodulin)
- UPK1A (uroplakin 1A)
- UPK3A (uroplakin 3A)
- URI1 (URI1 prefoldin like chaperone)
- VEGFA (vascular endothelial growth factor A)
- VIM (vimentin)
- WNT11 (Wnt family member 11)
- YWHAZ (tyrosine 3-monooxygenase/tryptophan 5-monooxygenase activation protein zeta)

Link: https://www.disgenet.org/browser/0/1/0/C0282488
